Relations of Saccharomyces cerevisiae PAN2 in curated interaction databases, through Pathway Commons

PAN2 interacts with AAR2 (IntAct) [PMID 16429126]; CCR4 (BioGRID) [PMID 29158339]; DEF1 (IntAct/BioGRID) [PMID 18467557]; MSL1 (IntAct) [PMID 16429126]; NAB2 (BioGRID) [PMID 19840948]; NRD1 (IntAct) [PMID 16429126]; PAB1 (IntAct/BioGRID) [PMID 16429126]; PAN3 (IntAct/BioGRID) [PMID 8816488, 11805826, 15169912, 16429126, 16554755, 18719252 and 3 more]; SEM1 (IntAct/BioGRID) [PMID 16554755]; SEN1 (IntAct) [PMID 16429126]; SSA2 (IntAct) [PMID 16429126].
PAN2 is in a complex with PAN3 (IntAct) [PMID 8816488, 14681455, 19596809, 23337855, 24880344].